Gene list: PMC9538974-JCB 202111137 TableS3.xlsx-AD16 EX527 Up Genes GO BP-Unnamed 132
Species: Homo sapiens
Database: Enrichr library Rummagene signatures
Study: PMC9538974
Set type: gene sets mined from supplementary tables of open-access papers
Resource: https://rummagene.com/

Labelled up (18):
ACACA, AP3D1, ARHGAP35, BRINP1, EHBP1L1, GNG2, HK2, MAP1A, MAPKAPK2, OSBPL1A, SEL1L, SH3PXD2B, SLC11A2, SLC6A8, STK4, SUN2, TAB3, TRIB2
